Organism: Homo sapiens
Source: miEAA, NPInter mature

microRNAs (64):
- hsa-miR-140-3p
- hsa-miR-526b-3p
- hsa-miR-106b-3p
- hsa-miR-342-3p
- hsa-miR-376c-3p
- hsa-miR-626
- hsa-miR-326
- hsa-miR-33b-3p
- hsa-miR-23c
- hsa-miR-330-3p
- hsa-miR-33a-3p
- hsa-miR-670-5p
- hsa-miR-130a-3p
- hsa-miR-374c-5p
- hsa-miR-181b-3p
- hsa-miR-20b-3p
- hsa-miR-186-3p
- hsa-miR-4644
- hsa-miR-190b-5p
- hsa-miR-27b-3p
- hsa-miR-491-3p
- hsa-miR-23a-3p
- hsa-miR-296-3p
- hsa-miR-4782-5p
- hsa-miR-650
- hsa-miR-323a-3p
- hsa-miR-22-3p
- hsa-miR-143-3p
- hsa-miR-192-3p
- hsa-miR-18a-3p
- hsa-miR-4735-5p
- hsa-miR-93-3p
- hsa-miR-329-3p
- hsa-miR-219a-5p
- hsa-miR-4306
- hsa-miR-520f-3p
- hsa-miR-3167
- hsa-miR-3129-5p
- hsa-miR-4262
- hsa-miR-106a-3p
- hsa-miR-543
- hsa-miR-216a-3p
- hsa-miR-4770
- hsa-miR-18b-5p
- hsa-miR-23b-3p
- hsa-miR-9-5p
- hsa-miR-199b-5p
- hsa-miR-519e-3p
- hsa-miR-34c-5p
- hsa-miR-655-3p
- hsa-miR-876-5p
- hsa-miR-515-3p
- hsa-miR-760
- hsa-miR-6088
- hsa-miR-103a-2-5p
- hsa-miR-224-5p
- hsa-miR-328-3p
- hsa-miR-3182
- hsa-miR-215-5p
- hsa-miR-519d-3p
- hsa-miR-129-5p
- hsa-miR-219a-2-3p
- hsa-miR-185-3p
- hsa-miR-199a-5p

microRNA set: SLAMF7
